Organism: Pseudomonas aeruginosa PAO1
Source: Gene Ontology annotations
Aspect: biological process
Evidence codes: IBA biological aspect of ancestor

Genes annotated directly (1):
- recD (exodeoxyribonuclease V subunit alpha): involved in, IBA

GO term: regulation of DNA double-strand break processing
Any process that modulates the frequency, rate or extent of DNA double-strand break processing.
Identifier: GO:1903775
Parent terms: is a regulation of DNA metabolic process
Regulates: regulates DNA double-strand break processing
